Organism: Caenorhabditis elegans
Source: Alliance of Genome Resources disease annotations
Evidence codes: IEA electronic annotation

Associated genes (1):
- thoc-1 (Death domain-containing protein): implicated via orthology, IEA based on THOC1 (Hsa)

Disease: autosomal dominant nonsyndromic deafness 86
An autosomal dominant nonsyndromic deafness characterized by late-onset progressive hearing loss through p53-mediated hair cell apoptosis that has material basis in heterozygous mutation in the THOC1 gene on chromosome 18p11.
Identifier: DOID:0070610
Synonyms: Deafness, autosomal dominant 86; DFNA86; HEARING LOSS, AUTOSOMAL DOMINANT 86
Parent terms: is a autosomal dominant nonsyndromic deafness
